Organism: Homo sapiens
Source: Harmonizome dataset GO Biological Process Annotations 2023
Set type: biological process
Association: gene-biological process associations from curated gene annotations
Measurement: association by literature curation

Genes (10):
EFEMP2 MYLK SMO NF1 STRA6 PTCH1 SHH BMP4 ENG PROX1

Gene set: smooth muscle tissue development
The process whose specific outcome is the progression of smooth muscle over time, from its formation to the mature structure. (Gene Ontology, GO_0048745)
Link: http://amigo.geneontology.org/amigo/term/GO_0048745
